Organism: Homo sapiens
Source: Probes & Drugs

Targets (4):
- IL2 (interleukin 2): biochemical pActivity 6.74; cellular pActivity 7.96
- ORAI1 (ORAI calcium release-activated calcium modulator 1): cellular pActivity 7.12
- STIM1 (stromal interaction molecule 1): cellular pActivity 7.12
- TNF (tumor necrosis factor): biochemical pActivity 6.16

Compound: compound 36 [PMID: 34843241]
